WP429 Cell cycle
Rattus norvegicus, miEAA, miRWalk Pathways mature

microRNAs (13):
rno-miR-30c-5p, rno-miR-208a-3p, rno-miR-23b-3p, rno-miR-30e-5p, rno-miR-30a-5p, rno-miR-34a-5p, rno-miR-29a-3p, rno-miR-146a-5p, rno-miR-30b-5p, rno-miR-222-3p, rno-miR-30d-5p, rno-miR-221-3p, rno-miR-98-5p
